JC polyomavirus: curated Gene Ontology annotations
Source: UniProt-GOA
Evidence codes: EXP inferred from experiment; IPI physical interaction; ISS sequence or structural similarity

host cell cytoplasm (cellular component, GO:0030430)
- P03083 (Small t antigen): located in, EXP PMID:33092197

host cell nucleus (cellular component, GO:0042025)
- P03072 (Large T antigen): located in, ISS
- P03089 (Major capsid protein VP1): located in, EXP PMID:15331723
- P03083: located in, EXP PMID:33092197

3'-5' DNA helicase activity (molecular function, GO:0043138)
- P03072: enables, ISS

ATP hydrolysis activity (molecular function, GO:0016887)
- P03072: enables, ISS

protein binding (molecular function, GO:0005515)
- P03072: enables, IPI with UniProtKB:Q00577 PMID:9830007
